Organism: Homo sapiens
Source: miEAA, NPInter mature

microRNAs (82):
hsa-miR-193b-3p, hsa-miR-496, hsa-miR-18a-3p, hsa-miR-3156-5p, hsa-miR-493-5p, hsa-miR-193a-3p, hsa-miR-548e-3p, hsa-miR-29a-5p, hsa-miR-3129-5p, hsa-miR-30b-3p, hsa-miR-20b-3p, hsa-miR-449c-3p, hsa-miR-125a-3p, hsa-miR-3168, hsa-miR-874-3p, hsa-miR-148a-3p, hsa-miR-4261, hsa-miR-3681-3p, hsa-miR-199a-3p, hsa-miR-424-3p, hsa-miR-4267, hsa-miR-18b-5p, hsa-miR-4735-5p, hsa-miR-19b-1-5p, hsa-miR-96-3p,
hsa-miR-182-3p, hsa-miR-624-3p, hsa-miR-4252, hsa-miR-583, hsa-miR-1197, hsa-miR-1825, hsa-miR-1291, hsa-miR-548k, hsa-miR-1271-5p, hsa-miR-4295, hsa-miR-4276, hsa-miR-645, hsa-miR-320b, hsa-miR-3202, hsa-miR-10b-3p, hsa-miR-1323, hsa-miR-196a-3p, hsa-miR-125b-1-3p, hsa-miR-548o-3p, hsa-miR-7-2-3p, hsa-miR-362-3p, hsa-miR-19a-3p, hsa-miR-544b, hsa-miR-2053, hsa-miR-512-3p,
hsa-miR-320a-3p, hsa-miR-921, hsa-miR-330-3p, hsa-miR-146b-5p, hsa-miR-4269, hsa-miR-320d, hsa-miR-501-3p, hsa-miR-4319, hsa-miR-571, hsa-miR-4307, hsa-miR-532-3p, hsa-miR-4259, hsa-miR-1226-3p, hsa-miR-548f-3p, hsa-miR-17-3p, hsa-miR-212-5p, hsa-miR-500a-3p, hsa-miR-146a-3p, hsa-miR-320c, hsa-miR-383-5p, hsa-miR-548a-3p, hsa-miR-1224-3p, hsa-miR-760, hsa-miR-296-3p, hsa-miR-199b-3p,
hsa-miR-2115-3p, hsa-miR-216a-3p, hsa-miR-548g-3p, hsa-miR-33a-3p, hsa-miR-3174, hsa-miR-7153-5p, hsa-miR-362-5p

microRNA set: ESYT1
